Factor: HIF1A (hypoxia inducible factor 1 subunit alpha) (part 5 of 9)
Species: Homo sapiens
Database: GTRD 20.06
Method: at least one ChIP-seq meta-cluster of the factor in the promoter, -1000 to +100 bp from the transcription start site

Bound genes, continued:
ENSG00000278400, ENSG00000278424, ENSG00000278448, ENSG00000278477, ENSG00000278484, ENSG00000278513, ENSG00000278531, ENSG00000278745, ENSG00000278752, ENSG00000278822, ENSG00000278830, ENSG00000278862, ENSG00000278863, ENSG00000278866, ENSG00000278887, ENSG00000278893, ENSG00000278898, ENSG00000278914, ENSG00000278922, ENSG00000278934, ENSG00000278952, ENSG00000278953, ENSG00000278962, ENSG00000278966, ENSG00000278969,
ENSG00000278973, ENSG00000278982, ENSG00000278986, ENSG00000278991, ENSG00000278999, ENSG00000279018, ENSG00000279022, ENSG00000279024, ENSG00000279025, ENSG00000279029, ENSG00000279033, ENSG00000279035, ENSG00000279040, ENSG00000279048, ENSG00000279063, ENSG00000279068, ENSG00000279069, ENSG00000279086, ENSG00000279093, ENSG00000279095, ENSG00000279114, ENSG00000279122, ENSG00000279123, ENSG00000279131, ENSG00000279140,
ENSG00000279152, ENSG00000279156, ENSG00000279161, ENSG00000279164, ENSG00000279166, ENSG00000279171, ENSG00000279174, ENSG00000279198, ENSG00000279212, ENSG00000279227, ENSG00000279235, ENSG00000279238, ENSG00000279253, ENSG00000279257, ENSG00000279259, ENSG00000279275, ENSG00000279282, ENSG00000279283, ENSG00000279294, ENSG00000279302, ENSG00000279306, ENSG00000279320, ENSG00000279322, ENSG00000279329, ENSG00000279337,
ENSG00000279354, ENSG00000279357, ENSG00000279362, ENSG00000279369, ENSG00000279376, ENSG00000279378, ENSG00000279380, ENSG00000279391, ENSG00000279394, ENSG00000279399, ENSG00000279407, ENSG00000279412, ENSG00000279422, ENSG00000279429, ENSG00000279430, ENSG00000279431, ENSG00000279441, ENSG00000279444, ENSG00000279446, ENSG00000279450, ENSG00000279454, ENSG00000279459, ENSG00000279460, ENSG00000279465, ENSG00000279476,
ENSG00000279482, ENSG00000279487, ENSG00000279489, ENSG00000279491, ENSG00000279513, ENSG00000279518, ENSG00000279539, ENSG00000279546, ENSG00000279581, ENSG00000279584, ENSG00000279586, ENSG00000279598, ENSG00000279599, ENSG00000279601, ENSG00000279602, ENSG00000279609, ENSG00000279610, ENSG00000279613, ENSG00000279628, ENSG00000279631, ENSG00000279633, ENSG00000279641, ENSG00000279648, ENSG00000279650, ENSG00000279655,
ENSG00000279663, ENSG00000279673, ENSG00000279681, ENSG00000279689, ENSG00000279691, ENSG00000279692, ENSG00000279703, ENSG00000279708, ENSG00000279711, ENSG00000279719, ENSG00000279722, ENSG00000279742, ENSG00000279743, ENSG00000279744, ENSG00000279747, ENSG00000279752, ENSG00000279753, ENSG00000279774, ENSG00000279778, ENSG00000279781, ENSG00000279789, ENSG00000279791, ENSG00000279799, ENSG00000279809, ENSG00000279827,
ENSG00000279836, ENSG00000279840, ENSG00000279865, ENSG00000279877, ENSG00000279879, ENSG00000279885, ENSG00000279886, ENSG00000279901, ENSG00000279908, ENSG00000279925, ENSG00000279939, ENSG00000279940, ENSG00000279957, ENSG00000279962, ENSG00000279965, ENSG00000279971, ENSG00000279986, ENSG00000279988, ENSG00000279993, ENSG00000280022, ENSG00000280032, ENSG00000280040, ENSG00000280042, ENSG00000280046, ENSG00000280050,
ENSG00000280060, ENSG00000280073, ENSG00000280104, ENSG00000280129, ENSG00000280132, ENSG00000280134, ENSG00000280138, ENSG00000280139, ENSG00000280151, ENSG00000280152, ENSG00000280155, ENSG00000280157, ENSG00000280160, ENSG00000280161, ENSG00000280177, ENSG00000280186, ENSG00000280187, ENSG00000280188, ENSG00000280194, ENSG00000280198, ENSG00000280211, ENSG00000280212, ENSG00000280217, ENSG00000280225, ENSG00000280227,
ENSG00000280232, ENSG00000280233, ENSG00000280242, ENSG00000280247, ENSG00000280264, ENSG00000280265, ENSG00000280269, ENSG00000280277, ENSG00000280281, ENSG00000280285, ENSG00000280303, ENSG00000280326, ENSG00000280331, ENSG00000280333, ENSG00000280351, ENSG00000280362, ENSG00000280363, ENSG00000280367, ENSG00000280393, ENSG00000280394, ENSG00000280400, ENSG00000280406, ENSG00000280417, ENSG00000280426, ENSG00000280440,
ENSG00000280444, ENSG00000280530, ENSG00000280554, ENSG00000280571, ENSG00000280607, ENSG00000280671, ENSG00000280717, ENSG00000280734, ENSG00000280744, ENSG00000280778, ENSG00000280890, ENSG00000280893, ENSG00000280904, ENSG00000280916, ENSG00000280959, ENSG00000280987, ENSG00000281010, ENSG00000281039, ENSG00000281042, ENSG00000281126, ENSG00000281295, ENSG00000281311, ENSG00000281348, ENSG00000281472, ENSG00000281501,
ENSG00000281527, ENSG00000281613, ENSG00000281620, ENSG00000281641, ENSG00000281656, ENSG00000281674, ENSG00000281676, ENSG00000281741, ENSG00000281772, ENSG00000281781, ENSG00000281808, ENSG00000282097, ENSG00000282278, ENSG00000282306, ENSG00000282381, ENSG00000282413, ENSG00000282501, ENSG00000282502, ENSG00000282527, ENSG00000282682, ENSG00000282732, ENSG00000282827, ENSG00000282836, ENSG00000282840, ENSG00000282870,
ENSG00000282960, ENSG00000282988, ENSG00000282989, ENSG00000282995, ENSG00000282996, ENSG00000283000, ENSG00000283010, ENSG00000283023, ENSG00000283101, ENSG00000283142, ENSG00000283143, ENSG00000283151, ENSG00000283156, ENSG00000283162, ENSG00000283179, ENSG00000283189, ENSG00000283196, ENSG00000283201, ENSG00000283208, ENSG00000283219, ENSG00000283224, ENSG00000283233, ENSG00000283234, ENSG00000283245, ENSG00000283251,
ENSG00000283253, ENSG00000283263, ENSG00000283265, ENSG00000283270, ENSG00000283299, ENSG00000283321, ENSG00000283332, ENSG00000283342, ENSG00000283352, ENSG00000283381, ENSG00000283411, ENSG00000283451, ENSG00000283467, ENSG00000283485, ENSG00000283511, ENSG00000283515, ENSG00000283528, ENSG00000283549, ENSG00000283563, ENSG00000283577, ENSG00000283580, ENSG00000283590, ENSG00000283602, ENSG00000283618, ENSG00000283619,
ENSG00000283635, ENSG00000283657, ENSG00000283663, ENTPD1-AS1, ENTPD2, ENTPD3, ENTPD3-AS1, ENTPD4, ENTPD5, ENTPD6, ENTPD7, ENTPD8, ENTR1, ENTREP1, ENTREP2, ENTREP3, ENY2, EOGT, EOLA1, EOLA1-DT, EOLA2, EOLA2-DT, EOMES, EP300, EP300-AS1,
EP400, EP400P1, EPAS1, EPB41, EPB41L1, EPB41L2, EPB41L3, EPB41L4A, EPB41L4A-AS3, EPB41L4A-DT, EPB41L4B, EPB41L5, EPB42, EPC1, EPC1-AS1, EPC2, EPCAM, EPCIP-AS1, EPDR1, EPG5, EPGN, EPHA1, EPHA10, EPHA2, EPHA3,
EPHA4, EPHA5, EPHA5-AS1, EPHA6, EPHA7, EPHA8, EPHB1, EPHB2, EPHB3, EPHB4, EPHB6, EPHX1, EPHX2, EPHX4, EPIC1, EPM2A, EPM2A-DT, EPM2AIP1, EPN1, EPN2, EPN3, EPOR, EPPIN, EPPIN-WFDC6, EPPK1,
EPRS1, EPS15, EPS15-AS1, EPS15L1, EPS8, EPS8L1, EPS8L2, EPS8L3, EQTN, ERAL1, ERAP1, ERAP2, ERBB2, ERBB3, ERBB4, ERBIN, ERC1, ERC2, ERCC1, ERCC2, ERCC3, ERCC4, ERCC5, ERCC6, ERCC6L,
ERCC6L2, ERCC6L2-AS1, ERCC8, EREG, ERF, ERFE, ERG28, ERGIC1, ERGIC2, ERGIC3, ERH, ERI1, ERI2, ERI3, ERICH1, ERICH2, ERICH5, ERICH6, ERICH6-AS1, ERICH6B, ERLEC1, ERLIN1, ERLIN2, ERLN, ERMAP,
ERMARD, ERMN, ERMP1, ERN1, ERN2, ERO1A, ERO1B, ERP27, ERP29, ERP44, ERRFI1, ERV3-1, ERVK3-1, ERVMER34-1, ERVV-2, ESAM, ESAM-AS1, ESCO1, ESCO2, ESD, ESF1, ESM1, ESPL1, ESPN, ESPNL,
ESR1, ESR2, ESRG, ESRP1, ESRP2, ESRRA, ESRRB, ESRRG, ESS2, ESYT1, ESYT2, ESYT3, ETAA1, ETF1, ETFA, ETFB, ETFBKMT, ETFDH, ETFRF1, ETHE1, ETNK1, ETNK1-DT, ETNK2, ETNPPL, ETS1,
ETS2, ETV1, ETV2, ETV3, ETV4, ETV5, ETV6, ETV7, EVA1A, EVA1A-AS, EVA1B, EVA1C, EVC, EVC2, EVI2A, EVI2B, EVI5, EVI5L, EVL, EVPL, EVPLL, EVX1, EVX1-AS, EVX2, EWSAT1,
EWSR1, EXD1, EXD2, EXD3, EXO1, EXO5, EXOC1, EXOC2, EXOC3, EXOC3L1, EXOC3L4, EXOC4, EXOC5, EXOC5P1, EXOC6, EXOC6B, EXOC7, EXOC8, EXOG, EXOSC1, EXOSC10, EXOSC2, EXOSC3, EXOSC4, EXOSC5,
EXOSC6, EXOSC7, EXOSC8, EXOSC8P1, EXOSC9, EXPH5, EXT1, EXT2, EXTL2, EXTL3, EXTL3-AS1, EYA1, EYA2, EYA3, EYA4, EYS, EZH1, EZH2, EZR, EZR-AS1, F11-AS1, F11R, F12, F13A1, F2,
F2R, F2RL1, F2RL2, F3, F5, F7, F8, F8A1, FA2H, FAABTP, FAAH, FAAH2, FAAP100, FAAP20, FAAP24, FABP3, FABP4, FABP5, FABP5P3, FABP6, FADD, FADS1, FADS2, FADS3, FADS6,
FAF1, FAF2, FAH, FAHD1, FAHD2A, FAHD2B, FAIM, FALEC, FAM107A, FAM107B, FAM110A, FAM110B, FAM110C, FAM111A, FAM111A-DT, FAM111B, FAM114A1, FAM114A2, FAM117A, FAM117B, FAM120A, FAM120AOS, FAM120B, FAM120C, FAM124A,
FAM124B, FAM131A, FAM131B, FAM131B-AS2, FAM131C, FAM133B, FAM133GP, FAM135A, FAM135A-AS1, FAM135B, FAM138E, FAM13A, FAM13B, FAM13C, FAM149A, FAM149B1, FAM151B, FAM151B-DT, FAM153CP, FAM156A, FAM157A, FAM157D, FAM161A, FAM161B, FAM162A,
FAM163B, FAM167A, FAM167B, FAM168A, FAM168B, FAM169A, FAM169BP, FAM171A1, FAM171A2, FAM171B, FAM174A, FAM174A-DT, FAM174B, FAM174C, FAM177B, FAM178B, FAM181B, FAM184A, FAM184B, FAM185A, FAM186A, FAM187A, FAM193A, FAM193B, FAM194C,
FAM199X, FAM204A, FAM20A, FAM20B, FAM20C, FAM216A, FAM216B, FAM217B, FAM218A, FAM219A, FAM219B, FAM21EP, FAM220A, FAM221A, FAM221B, FAM222A, FAM222A-AS1, FAM222B, FAM227A, FAM227B, FAM228B, FAM229B, FAM234A, FAM234B, FAM239C,
FAM240B, FAM241A, FAM241B, FAM242A, FAM24B, FAM25A, FAM25G, FAM27C, FAM32A, FAM3A, FAM3C, FAM3D, FAM43A, FAM43B, FAM47E, FAM47E-STBD1, FAM50A, FAM50B, FAM53A, FAM53B, FAM66B, FAM66C, FAM76A, FAM76B, FAM78A,
FAM78B, FAM81A, FAM86B1, FAM86B3P, FAM86C1P, FAM86C2P, FAM86DP, FAM86EP, FAM86FP, FAM86GP, FAM86HP, FAM86JP, FAM86KP, FAM86MP, FAM88B, FAM89A, FAM89B, FAM8A1, FAM90A10P, FAM91A1, FAM9B, FAN1, FANCA, FANCB, FANCD2,
FANCD2OS, FANCE, FANCG, FANCI, FANCL, FANCM, FANK1, FANK1-AS1, FAP, FAR1, FAR2, FAR2-AS1, FAR2P2, FAR2P3, FARP1, FARP2, FARS2, FARS2-AS1, FARS2-AS2, FARSA, FARSB, FAS, FASLG, FASN, FASTK,
FASTKD1, FASTKD2, FASTKD3, FASTKD4, FASTKD5, FAT1, FAT3, FAT4, FAU, FAUP4, FAXC, FAXDC2, FBF1, FBH1, FBL, FBLIM1, FBLN1, FBLN2, FBLN5, FBLN7, FBN1, FBN1-DT, FBN2, FBN3, FBRS,
FBRSL1, FBXL12, FBXL13, FBXL14, FBXL15, FBXL16, FBXL17, FBXL18, FBXL19, FBXL19-AS1, FBXL2, FBXL20, FBXL3, FBXL4, FBXL5, FBXL6, FBXL7, FBXL8, FBXL9P, FBXO10, FBXO11, FBXO15, FBXO16, FBXO17, FBXO2,
FBXO21, FBXO22, FBXO24, FBXO25, FBXO27, FBXO28, FBXO3, FBXO30, FBXO31, FBXO32, FBXO33, FBXO34, FBXO34-AS1, FBXO36, FBXO38, FBXO39, FBXO4, FBXO41, FBXO42, FBXO43, FBXO44, FBXO45, FBXO46, FBXO47, FBXO48,
FBXO5, FBXO6, FBXO7, FBXO8, FBXO9, FBXW11, FBXW2, FBXW4, FBXW5, FBXW7, FBXW8, FBXW9, FCAMR, FCER1A, FCF1, FCF1P3, FCGR2A, FCGRT, FCHO1, FCHO2, FCHSD1, FCHSD2, FCRL1, FCRL2, FCRL3,
FCRL3-AS1, FCRL4, FCRL5, FCRLA, FCRLB, FCSK, FDFT1, FDPS, FDPSP3, FDX1, FDX2, FDXACB1, FDXR, FECH, FEM1A, FEM1B, FEM1C, FEN1, FENDRR, FER, FER1L4, FER1L6, FER1L6-AS1, FERMT1, FERMT2,
FERMT3, FERRY3, FETUB, FEZ2, FEZF1, FEZF1-AS1, FFAR4, FGB, FGD1, FGD3, FGD4, FGD5, FGD5-AS1, FGD6, FGF1, FGF10, FGF11, FGF12, FGF12-AS1, FGF13, FGF13-AS1, FGF14, FGF14-IT1, FGF18, FGF19,
FGF21, FGF22, FGF3, FGF5, FGF7, FGF8, FGF9, FGFBP2, FGFBP3, FGFR1, FGFR1OP2, FGFR2, FGFR3, FGFR3P3, FGFR4, FGFRL1, FGGY, FGL2, FH, FHAD1, FHAD1-AS1, FHDC1, FHIP1A, FHIP1A-DT, FHIP1B,
FHIP2A, FHIP2B, FHIT, FHL1, FHL1P1, FHL2, FHL3, FHOD1, FHOD3, FIBCD1, FIBP, FICD, FIG4, FIGN, FIGNL1, FIGNL2-DT, FILIP1, FILIP1L, FIP1L1, FIRRE, FIRRM, FIS1, FITM2, FIZ1, FJX1,
FKBP10, FKBP14, FKBP15, FKBP1A, FKBP1B, FKBP2, FKBP3, FKBP4, FKBP5, FKBP7, FKBP8, FKBP9, FKBPL, FKRP, FKTN, FKTN-AS1, FLAD1, FLCN, FLG, FLG-AS1, FLI1, FLII, FLJ13224, FLJ16779, FLJ30679,
FLJ33534, FLJ38576, FLJ46284, FLNA, FLNB, FLNC, FLNC-AS1, FLOT1, FLOT2, FLRT3, FLT1, FLT3, FLT3LG, FLT4, FLVCR1, FLVCR1-DT, FLVCR2, FLYWCH1, FLYWCH1-AS1, FLYWCH2, FMC1, FMC1-LUC7L2, FMN1, FMN2, FMNL1,
FMNL1-AS1, FMNL2, FMNL3, FMO4, FMO5, FMO6P, FMO9P, FMR1, FMR1-AS1, FN1, FN3K, FN3KRP, FNBP1, FNBP1L, FNBP4, FNDC1, FNDC1-AS1, FNDC10, FNDC11, FNDC3A, FNDC3B, FNDC4, FNDC5, FNDC7, FNIP1,
FNIP2, FNTA, FNTB, FO704657.1, FOCAD, FOCAD-AS1, FOLH1, FOLR1, FOLR1-AS1, FOS, FOSB, FOSL1, FOSL2, FOSL2-AS1, FOXA1, FOXA2, FOXA3, FOXB1, FOXC1, FOXD1, FOXD3, FOXD3-AS1, FOXF1, FOXF2, FOXG1,
FOXH1, FOXI1, FOXJ1, FOXJ2, FOXJ3, FOXK1, FOXK2, FOXL1, FOXM1, FOXN2, FOXN3, FOXN3-AS1, FOXN4, FOXO1, FOXO3, FOXO4, FOXP1, FOXP2, FOXP4, FOXP4-AS1, FOXQ1, FOXRED1, FOXRED2, FP325332.1, FPGS,
FPGT, FPGT-TNNI3K, FPR1, FPR2, FRA10AC1, FRAT1, FRAT2, FREM1, FREM2, FRG1, FRG1-DT, FRG1BP, FRG1CP, FRG1FP, FRG1HP, FRG1JP, FRK, FRMD3, FRMD3-AS1, FRMD4A, FRMD4B, FRMD5, FRMD6, FRMD6-AS1, FRMD8,
FRMPD1, FRMPD2, FRMPD4, FRRS1, FRS2, FRS3, FRY, FRYL, FSAF1, FSBP, FSCN1, FSCN2, FSD1, FSD1L, FSHR, FSIP1, FSIP2, FST, FSTL1, FSTL3, FSTL4, FSTL5, FTCD, FTCDNL1, FTH1,
FTH1P29, FTHL17, FTL, FTLP10, FTO, FTSJ1, FTSJ3, FTX, FUBP1, FUBP3, FUCA1, FUCA2, FUNDC1, FUNDC2, FUOM, FURIN, FUS, FUT1, FUT2, FUT3, FUT4, FUT6, FUT8, FUZ, FXN,
FXR1, FXR2, FXYD2, FXYD3, FXYD5, FXYD6, FXYD6-AS1, FXYD6-FXYD2, FXYD7, FYB1, FYCO1, FYN, FYRD1, FYTTD1, FZD1, FZD2, FZD3, FZD4, FZD4-DT, FZD5, FZD6, FZD7, FZD8, FZD9, FZR1,
G0S2, G2E3, G2E3-AS1, G3BP1, G3BP2, G6PC2, G6PC3, G6PD, GAA, GAB1, GAB2, GAB3, GABARAP, GABARAPL1, GABARAPL2, GABBR1, GABBR2, GABPA, GABPB1, GABPB2, GABRA2, GABRA5, GABRA6, GABRB1, GABRB3,
GABRE, GABRG1, GABRG3, GABRP, GABRQ, GAD1, GAD2, GADD45A, GADD45B, GADD45G, GADD45GIP1, GADL1, GAK, GAL, GAL3ST3, GALC, GALE, GALK1, GALK2, GALM, GALNS, GALNT1, GALNT10, GALNT11, GALNT12,
GALNT13, GALNT13-AS1, GALNT14, GALNT15, GALNT16, GALNT18, GALNT18-AS1, GALNT2, GALNT3, GALNT4, GALNT6, GALNT7, GALNT7-DT, GALNT9, GALT, GAMT, GAN, GANAB, GANC, GAP43, GAPDH, GAPDHP34, GAPDHP50, GAPDHP74, GAPLINC,
GAPVD1, GAR1, GAR1-DT, GAREM1, GARIN1B, GARIN2, GARIN5A, GARNL3, GARRE1, GARS1, GART, GAS1, GAS1RR, GAS2, GAS2L1, GAS2L3, GAS5, GAS6, GAS6-DT, GAS7, GASK1A, GASK1B, GASK1B-AS1, GATA2, GATA3,
GATA3-AS1, GATA4, GATA5, GATA6, GATA6-AS1, GATAD1, GATAD2A, GATAD2B, GATB, GATC, GATD1, GATD1-DT, GATM, GBA1, GBA1LP, GBA2, GBE1, GBF1, GBP2, GBP3, GBP5, GBP6, GBP7, GBX1, GBX2,
GC, GCA, GCAT, GCATP1, GCAWKR, GCC1, GCC2, GCC2-AS1, GCDH, GCFC2, GCH1, GCHFR, GCKR, GCLC, GCLM, GCN1, GCNT1, GCNT2, GCNT2P1, GCNT3, GCOM1, GCSH, GDA, GDAP1, GDAP1L1,
GDAP2, GDE1, GDF1, GDF11, GDF15, GDF5, GDF6, GDF9, GDI1, GDI2, GDNF, GDPD1, GDPD3, GDPD4, GDPD5, GDPGP1, GEM, GEMIN2, GEMIN4, GEMIN5, GEMIN6, GEMIN7, GEMIN8, GEN1, GET1,
GET3, GET4, GFAP, GFER, GFI1, GFI1B, GFM1, GFM2, GFOD1, GFOD2, GFOD3P, GFPT1, GFPT2, GFRA1, GFRA2, GFRA4, GFUS, GFY, GGA1, GGA2, GGA3, GGACT, GGCT, GGCTP1, GGCX,
GGH, GGN, GGNBP2, GGPS1, GGT1, GGT6, GGT7, GGTA1, GH1, GH2, GHDC, GHET1, GHITM, GHR, GHRHR, GHRLOS, GID4, GID8, GIGYF2, GIHCG, GIN1, GINM1, GINS1, GINS2, GINS3,
GINS4, GIPC1, GIPC2, GIPR, GIRGL, GIT1, GIT2, GJA1, GJA3, GJB2, GJB3, GJB4, GJB5, GJB6, GJC1, GJC3, GJD4, GJD4-AS1, GK, GK5, GKAP1, GLA, GLB1, GLB1L, GLB1L2,
GLB1L3, GLCCI1, GLCE, GLDC, GLDN, GLE1, GLG1, GLI1, GLI2, GLI3, GLI4, GLIPR1, GLIPR1L1, GLIPR1L2, GLIPR2, GLIS1, GLIS2, GLIS2-AS1, GLIS3, GLMN, GLMP, GLO1, GLOD4, GLP2R, GLRA1,
GLRA2, GLRA3, GLRB, GLRX, GLRX2, GLRX3, GLRX5, GLS, GLS2, GLT8D1, GLT8D2, GLTC1, GLTP, GLTPD2, GLUD1, GLUD1P2, GLUD1P3, GLUD2, GLUL, GLYATL1, GLYATL1-AS1, GLYATL3, GLYCTK, GLYR1, GM2A,
GMCL1, GMDS, GMDS-DT, GMEB1, GMEB2, GMFB, GMFG, GMIP, GML, GMNC, GMNN, GMPPA, GMPPB, GMPR, GMPR2, GMPS, GNA11, GNA12, GNA13, GNA15-DT, GNAI1, GNAI2, GNAI3, GNAL, GNAO1,
GNAO1-DT, GNAQ, GNAS, GNAT2, GNAZ, GNB1, GNB1-DT, GNB1L, GNB2, GNB4, GNB5, GNE, GNG11, GNG12, GNG12-AS1, GNG2, GNG5, GNG7, GNL1, GNL2, GNL3, GNL3L, GNMT, GNPAT, GNPDA1,
GNPDA2, GNPNAT1, GNPTAB, GNPTG, GNRHR2, GNRHR2P1, GNS, GOLGA1, GOLGA2, GOLGA2P5, GOLGA3, GOLGA4, GOLGA4-AS1, GOLGA5, GOLGA6A, GOLGA6L2, GOLGA6L7, GOLGA7, GOLGA7B, GOLGA7B-DT, GOLGA8A, GOLGA8B, GOLGA8M, GOLGA8R, GOLGB1,
GOLIM4, GOLM1, GOLM2, GOLPH3, GOLPH3L, GOLT1A, GOLT1B, GON4L, GON7, GOPC, GORAB, GORAB-AS1, GORASP1, GORASP2, GOSR1, GOSR2, GOT1, GOT1-DT, GOT2, GPA33, GPAA1, GPALPP1, GPAM, GPANK1, GPAT3,
GPAT4, GPATCH11, GPATCH2, GPATCH2L, GPATCH3, GPATCH4, GPATCH8, GPBAR1, GPBP1, GPBP1L1, GPC1, GPC1-AS1, GPC2, GPC3, GPC4, GPC5, GPC6, GPCPD1, GPD1, GPD1L, GPD2, GPER1, GPHA2, GPHN, GPHRA,
GPHRB, GPI, GPKOW, GPLD1, GPM6A, GPM6B, GPN1, GPN2, GPN3, GPNMB, GPR101, GPR107, GPR108, GPR132, GPR135, GPR137, GPR137B, GPR137C, GPR141, GPR143, GPR146, GPR153, GPR155, GPR156, GPR157,
GPR158, GPR160, GPR161, GPR162, GPR17, GPR171, GPR173, GPR176, GPR176-DT, GPR180, GPR19, GPR199P, GPR20, GPR21, GPR25, GPR27, GPR3, GPR35, GPR37, GPR37L1, GPR39, GPR4, GPR6, GPR63, GPR85,
GPR87, GPRASP3, GPRC5A, GPRC5B, GPRC5C, GPRC5D-AS1, GPRIN1, GPRIN2, GPS1, GPS2, GPSM1, GPSM2, GPSM3, GPT, GPT2, GPX1, GPX2, GPX3, GPX4, GPX8, GRAMD1A, GRAMD1B, GRAMD1C, GRAMD2A, GRAMD2B,
GRAMD4, GRAP2, GRB10, GRB14, GRB2, GRB7, GREB1, GREB1L, GREB1L-DT, GRHL1, GRHL2, GRHL2-DT, GRHL3, GRHPR, GRIA1, GRIA2, GRID1, GRID1-AS2, GRID2, GRID2IP, GRIFIN, GRIK1-AS3, GRIK3, GRIK4, GRIN2A,
GRIN2C, GRIN3A, GRIN3B, GRINA, GRIP1, GRIP2, GRIPAP1, GRK2, GRK3, GRK3-AS1, GRK4, GRK5, GRK6, GRM1, GRM2, GRM3, GRM4, GRM5, GRM5-AS1, GRM6, GRM7, GRM7-AS1, GRM7-AS3, GRM8, GRM8-AS1,
GRN, GRPEL1, GRPEL2, GRPR, GRSF1, GRTP1, GRTP1-AS1, GRWD1, GS1-24F4.2, GSAP, GSC, GSDMA, GSDMB, GSDMC, GSDMD, GSDME, GSE1, GSEC, GSK3A, GSK3B, GSK3B-DT, GSKIP, GSN, GSN-AS1, GSPT1,
GSPT2, GSR, GSS, GSTA3, GSTA4, GSTA5, GSTA6P, GSTCD, GSTK1, GSTM2, GSTM3, GSTM4, GSTO1, GSTO2, GSTP1, GSTT4, GSTZ1, GSX1, GSX2, GTF2A1, GTF2A1-AS1, GTF2A1L, GTF2A2, GTF2B, GTF2E1,
GTF2E2, GTF2F1, GTF2F2, GTF2F2P2, GTF2H1, GTF2H2C, GTF2H3, GTF2H4, GTF2H5, GTF2I, GTF2IP1, GTF2IP12, GTF2IP4, GTF2IRD1, GTF2IRD1P1, GTF3A, GTF3C1, GTF3C2, GTF3C2-AS2, GTF3C3, GTF3C4, GTF3C5, GTF3C6, GTPBP1, GTPBP2,
GTPBP3, GTPBP4, GTPBP6, GTPBP8, GTSE1, GTSE1-DT, GTSF1, GTSF1L, GUCA1C, GUCD1, GUCY1A2, GUCY1B1, GUCY1B2, GUCY2D, GUF1, GUK1, GULP1, GUSB, GUSBP1, GUSBP11, GUSBP12, GUSBP2, GUSBP5, GVQW3, GXYLT1,
GXYLT2, GYG1, GYG2, GYPC, GYS1, GYS2, GZF1, H1-0, H1-10, H1-2, H1-3, H1-4, H1-9P, H2AC10P, H2AC11, H2AC12, H2AC13, H2AC14, H2AC15, H2AC16, H2AC17, H2AC20, H2AC21, H2AC25, H2AC2P,
H2AC4, H2AC6, H2AC7, H2AC8, H2AC9P, H2AJ, H2AX, H2AZ1, H2AZ2, H2AZ2-DT, H2BC11, H2BC12, H2BC13, H2BC14, H2BC15, H2BC16P, H2BC17, H2BC18, H2BC20P, H2BC21, H2BC26, H2BC2P, H2BC3, H2BC4, H2BC5,
H2BC6, H2BC7, H2BC8, H2BC9, H2BP3, H3-3A, H3-3B, H3C1, H3C10, H3C11, H3C12, H3C13, H3C4, H3C5P, H3C6, H3C7, H3C9P, H3P18, H3P3, H3P33, H3P34, H3P41, H3Y2, H4C1, H4C11,
H4C12, H4C16, H4C2, H4C3, H4C4, H4C5, H4C8, H6PD, HAAO, HABP2, HABP4, HACD1, HACD2, HACD3, HACD4, HACE1, HACL1, HACL2, HADH, HADHA, HADHB, HAGH, HAGHL, HAGLR, HAL,
HAMP, HAND1, HAO2, HAO2-IT1, HAP1, HAPLN1, HAPLN2, HAPSTR1, HAPSTR2, HAR1B, HARBI1, HARS1, HARS2, HAS1, HAS2, HAS2-AS1, HAS3, HASPIN, HAT1, HAUS1, HAUS2, HAUS3, HAUS4, HAUS5, HAUS5-DT,
HAUS6, HAUS7, HAUS8, HAVCR1, HAVCR2, HAX1, HBE1, HBEGF, HBG2, HBP1, HBS1L, HCAR1, HCCS, HCCS-DT, HCFC1, HCFC1R1, HCFC2, HCG15, HCG18, HCG20, HCG25, HCG27, HCG9, HCLS1, HCN1,
HCN2, HCN3, HCP5, HCRTR2, HDAC1, HDAC10, HDAC11, HDAC11-AS1, HDAC2, HDAC3, HDAC4, HDAC4-AS1, HDAC5, HDAC6, HDAC7, HDAC8, HDAC9, HDDC2, HDDC3, HDGF, HDGFL2, HDGFL3, HDHD2, HDHD3, HDHD5,
HDHD5-AS1, HDIP1, HDLBP, HDX, HEATR1, HEATR3, HEATR4, HEATR5A, HEATR5A-DT, HEATR5B, HEATR6, HEBP1, HEBP2, HECA, HECTD1, HECTD2, HECTD3, HECTD4, HECW1, HECW1-IT1, HECW2, HECW2-AS1, HEG1, HEIH, HELB,
HELLS, HELQ, HELZ, HELZ2, HEMK1, HEMK2, HEPHL1, HERC1, HERC2P2, HERC2P3, HERC3, HERC4, HERC5, HERC6, HERPUD1, HERPUD2, HERPUD2-AS1, HES1, HES2, HES3, HES4, HES5, HES6, HES7, HESX1,
HEXA, HEXA-AS1, HEXB, HEXD, HEXIM1, HEXIM2, HEXIM2-AS2, HEY1, HEY2, HEY2-AS1, HFE, HGD, HGFAC, HGH1, HGS, HGSNAT, HHAT, HHATL, HHATL-AS1, HHEX, HHIP, HHIP-AS1, HHIPL2, HHLA2, HIBADH,
HIBCH, HIC1, HID1, HIF1A, HIF1A-AS3, HIF1AN, HIF3A, HIGD1A, HIGD1AP8, HIGD1B, HIGD2A, HIGD2B, HIKESHI, HIKESHIP2, HILPDA, HILPDA-AS1, HINFP, HINT1, HINT2, HINT3, HIP1, HIP1R, HIPK1, HIPK1-AS1, HIPK2,
HIPK3, HIRA, HIRIP3, HISLA, HIST1H3B, HIST1H3C, HIST2H2AA3, HIST2H2BB, HIVEP1, HIVEP2, HIVEP3, HJURP, HJV, HK1, HK2, HK2-DT, HLA-A, HLA-B, HLA-C, HLA-DMA, HLA-DMB, HLA-DPA1, HLA-DPB1, HLA-DQB1, HLA-DRA,
HLA-DRB6, HLA-E, HLA-F, HLA-F-AS1, HLA-G, HLA-V, HLA-Z, HLCS, HLCS-AS1, HLF, HLTF, HLTF-AS1, HLX, HM13, HM13-AS1, HM13-IT1, HMBOX1, HMBS, HMCES, HMCN1, HMCN2, HMG20A, HMG20B, HMGA1, HMGA2,
HMGB1, HMGB1P36, HMGB1P46, HMGB1P50, HMGB1P7, HMGB2, HMGB3, HMGB3P22, HMGB3P31, HMGB4, HMGCL, HMGCLL1, HMGCR, HMGCS1, HMGCS2, HMGN1, HMGN1P33, HMGN1P5, HMGN2, HMGN3, HMGN3-AS1, HMGN4, HMGN5, HMGXB3, HMGXB4,
HMMR, HMOX1, HMOX2, HMSD, HMX1, HNF1A-AS1, HNF4A, HNF4A-AS1, HNF4G, HNMT, HNRNPA0, HNRNPA1, HNRNPA1P17, HNRNPA1P57, HNRNPA2B1, HNRNPA3, HNRNPA3P14, HNRNPA3P17, HNRNPAB, HNRNPC, HNRNPCP6, HNRNPD, HNRNPDL, HNRNPDLP1, HNRNPF,
HNRNPH1, HNRNPH2, HNRNPH3, HNRNPK, HNRNPKP1, HNRNPL, HNRNPLL, HNRNPM, HNRNPR, HNRNPU, HNRNPUL1, HNRNPUL2, HNRNPUL2-BSCL2, HOGA1, HOMER1, HOMER2, HOMER3, HOMEZ, HOOK1, HOOK2, HOOK3, HOPX, HOTAIRM1, HOXA1, HOXA10,
HOXA10-AS, HOXA10-HOXA9, HOXA11, HOXA11-AS, HOXA13, HOXA2, HOXA3, HOXA4, HOXA6, HOXA7, HOXA9, HOXB-AS1, HOXB-AS3, HOXB-AS4, HOXB13, HOXB2, HOXB3, HOXB4, HOXB5, HOXB6, HOXB7, HOXB9, HOXC-AS1, HOXC-AS2, HOXC10,
HOXC13, HOXC13-AS, HOXC4, HOXC5, HOXC8, HOXC9, HOXD1, HOXD11, HOXD3, HOXD8, HP1BP3, HPCA, HPCAL1, HPCAL4, HPD, HPF1, HPGD, HPN, HPRT1, HPS1, HPS3, HPS4, HPS5, HPS6, HPSE,
HR, HRAS, HRCT1, HRH1, HRH2, HRH3, HRK, HRNR, HROB, HS1BP3, HS1BP3-IT1, HS2ST1, HS3ST1, HS3ST3A1, HS3ST3B1, HS3ST5, HS6ST1, HS6ST3, hsa-mir-423, HSBP1, HSBP1L1, HSCB, HSD11B1-AS1, HSD11B1L, HSD11B2,
HSD17B1, HSD17B1-AS1, HSD17B10, HSD17B11, HSD17B12, HSD17B14, HSD17B2, HSD17B3, HSD17B4, HSD17B6, HSD17B7, HSD17B7P2, HSD17B8, HSD3B1, HSD3B2, HSD3B7, HSD52, HSDL1, HSDL2, HSF1, HSF2, HSF2BP, HSH2D, HSP90AA1, HSP90AB1,
HSP90AB7P, HSP90B1, HSPA12A, HSPA12A-AS1, HSPA12B, HSPA13, HSPA14, HSPA1A, HSPA1B, HSPA1L, HSPA2, HSPA2-AS1, HSPA4, HSPA4L, HSPA5, HSPA5-DT, HSPA6, HSPA8, HSPA9, HSPB1, HSPB2, HSPB2-C11orf52, HSPB6, HSPB7, HSPB8,
HSPB9, HSPBAP1, HSPBP1, HSPD1, HSPD1P12, HSPE1, HSPE1-MOB4, HSPG2, HSPH1, HTATIP2, HTATSF1, HTD2, HTR1A, HTR3A, HTR3D, HTR4, HTR5A, HTR6, HTR7, HTR7P1, HTRA1, HTRA2, HTT, HTT-AS, HUNK,
HUS1, HUWE1, HVCN1, HYAL1, HYAL2, HYAL3, HYAL4, HYCC1, HYCC2, HYDIN, HYI, HYI-AS1, HYKK, HYLS1, HYMAI, HYOU1, HYPK, IAH1, IAPP, IARS1, IARS2, IBA57, IBA57-DT, IBTK, ICA1,
ICA1L, ICAM1, ICAM2, ICAM3, ICAM4-AS1, ICAM5, ICE1, ICE2, ICMT, ICMT-DT, ID1, ID2, ID2-AS1, ID3, IDE, IDH1, IDH1-AS1, IDH2, IDH3A, IDH3B, IDH3G, IDI1, IDI2-AS1, IDNK, IDO1,
IDS, IDUA, IER2, IER3, IER3IP1, IER5, IER5L, IFFO1, IFFO2, IFI16, IFI27L1, IFI27L2, IFI30, IFI35, IFI44L, IFI6, IFIH1, IFIT1, IFIT2, IFIT5, IFITM10, IFITM2, IFITM3, IFITM4P, IFNAR1,
IFNAR2, IFNG, IFNG-AS1, IFNGR1, IFNGR2, IFNLR1, IFNWP19, IFRD1, IFRD2, IFT122, IFT140, IFT172, IFT20, IFT22, IFT25, IFT27, IFT38, IFT43, IFT46, IFT52, IFT54, IFT56, IFT57, IFT70A, IFT70B,
IFT74, IFT74-AS1, IFT80, IFT81, IFT88, IFTAP, IGBP1, IGDCC3, IGDCC4, IGF1, IGF1R, IGF2, IGF2BP1, IGF2BP2, IGF2BP2-AS1, IGF2BP3, IGF2R, IGFALS, IGFBP2, IGFBP3, IGFBP4, IGFBP5, IGFBP6, IGFBP7, IGFBPL1,
IGFL2-AS1, IGFL4, IGFLR1, IGFN1, IGHD6-19, IGHE, IGHMBP2, IGHV1-24, IGHV1-46, IGHV3-11, IGHV3-23, IGHV3-25, IGHV3-53, IGHV3-75, IGHV6-1, IGHV7-81, IGHVII-51-2, IGKC, IGKV1-12, IGKV2D-40, IGLC4, IGLC5, IGLJ4, IGLV1-36, IGLV1-40,
IGLV1-47, IGLV1-51, IGLV11-55, IGLV3-19, IGLV3-21, IGLV3-22, IGLV4-3, IGLV6-57, IGLV9-49, IGSF1, IGSF10, IGSF11, IGSF3, IGSF8, IGSF9, IGSF9B, IHH, IK, IKBIP, IKBKB, IKBKB-DT, IKBKE, IKBKG, IKZF2, IKZF3,
IKZF4, IKZF5, IL10RA, IL10RB, IL11, IL11RA, IL12A, IL12A-AS1, IL12B, IL12RB1, IL12RB2, IL13RA1, IL13RA2, IL15, IL15RA, IL16, IL17B, IL17C, IL17D, IL17F, IL17RA, IL17RB, IL17RC, IL17RD, IL17RE,
IL17REL, IL18, IL18R1, IL18RAP, IL1A, IL1B, IL1R1, IL1R2, IL1RAP, IL1RN, IL2, IL20, IL20RA, IL21R, IL22RA1, IL23A, IL24, IL27RA, IL31RA, IL32, IL33R, IL34, IL36R, IL40, IL4I1,
IL4R, IL5, IL5RA, IL6, IL6-AS1, IL6R, IL6ST, IL6ST-DT, IL7, IL7R, ILDR1, ILDR2, ILF2, ILF3, ILF3-DT, ILK, ILKAP, ILRUN, ILRUN-AS1, IMMP1L, IMMP2L, IMMT, IMP3, IMP4, IMPA1,
IMPA2, IMPACT, IMPDH1, IMPDH2, IMPG1, IMPG2, INAFM1, INAFM2, INAVA, INCA1, INCENP, INF2, ING1, ING2, ING2-DT, ING3, ING4, ING5, INHA, INHBA, INHBA-AS1, INHBB, INHBE, INIP, INKA1,
INKA2, INKA2-AS1, INO80, INO80B, INO80B-WBP1, INO80C, INO80D, INO80E, INPP1, INPP4A, INPP4B, INPP5A, INPP5B, INPP5D, INPP5E, INPP5F, INPP5J, INPP5K, INPPL1, INSIG1, INSIG1-DT, INSIG2, INSL6, INSM2, INSR,
INSYN1, INSYN2A, INSYN2B, INTS1, INTS10, INTS11, INTS12, INTS13, INTS14, INTS15, INTS2, INTS3, INTS4, INTS5, INTS6, INTS6-AS1, INTS6L, INTS6L-AS1, INTS7, INTS8, INTS9, INTU, INVS, IP6K1, IP6K2,
IPMK, IPO11, IPO13, IPO4, IPO5, IPO7, IPO8, IPO9, IPO9-AS1, IPPK, IQANK1, IQCB1, IQCC, IQCE, IQCH, IQCH-AS1, IQCJ, IQCJ-SCHIP1, IQCK, IQCN, IQGAP1, IQGAP2, IQGAP3, IQSEC1, IQSEC2,
IQSEC3, IQSEC3P3, IQUB, IRAG1, IRAG1-AS1, IRAG2, IRAK1, IRAK1BP1, IRAK2, IRAK3, IRAK4, IREB2, IRF1, IRF2, IRF2-DT, IRF2BP1, IRF2BP2, IRF2BPL, IRF3, IRF5, IRF6, IRF7, IRF8, IRF9, IRGM,
IRGQ, IRS1, IRS2, IRX2, IRX3, IRX4, IRX5, ISCA1, ISCA2, ISCU, ISG15, ISG20, ISG20L2, ISL1, ISL1-DT, ISL2, ISLR2, ISM1, ISM2, ISOC1, ISOC2, IST1, ISX, ISY1, ISY1-RAB43,
ISYNA1, ITCH, ITFG1, ITFG2, ITFG2-AS1, ITGA1, ITGA10, ITGA11, ITGA2, ITGA2-AS1, ITGA2B, ITGA3, ITGA4, ITGA5, ITGA6, ITGA7, ITGA9, ITGA9-AS1, ITGAE, ITGAM, ITGAV, ITGAX, ITGB1, ITGB1-DT, ITGB1BP1,
ITGB2, ITGB2-AS1, ITGB3, ITGB3BP, ITGB4, ITGB5, ITGB6, ITGB7, ITGB8, ITGB8-AS1, ITGBL1, ITIH1, ITIH4, ITIH5, ITK, ITLN2, ITM2B, ITM2C, ITPA, ITPK1, ITPKA, ITPKB, ITPKB-IT1, ITPKC, ITPR1,
ITPR1-DT, ITPR2, ITPR3, ITPRID2, ITPRIP, ITPRIPL2, ITSN1, ITSN2, IVD, IVL, IVNS1ABP, IWS1, IZUMO1, IZUMO4, JADE1, JADE2, JADE3, JAG1, JAG2, JAGN1, JAK1, JAK2, JAK3, JAKMIP1, JAKMIP1-DT,
JAKMIP2, JAKMIP2-AS1, JAM2, JAM3, JAML, JARID2, JARID2-AS1, JAZF1, JCAD, JDP2, JKAMP, JMJD1C, JMJD1C-AS1, JMJD4, JMJD6, JMJD7, JMJD7-PLA2G4B, JMJD8, JMY, JOSD1, JOSD2, JPH1, JPH2, JPH3, JPT1,
JPT2, JPX, JRK, JRKL, JSRP1, JTB, JTB-DT, JUN, JUNB, JUND, JUP, KALRN, KANK1, KANK1-AS1, KANK2, KANK3, KANSL1, KANSL1-AS1, KANSL1L, KANSL2, KANSL3, KANTR, KARS1, KAT14, KAT2A
